Organism: Homo sapiens
Source: Enrichr library lncHUB lncRNA Co-Expression
Set type: genes whose expression correlates most with the named gene across public RNA-seq samples
Resource: https://amp.pharm.mssm.edu/lnchub/

Genes (100):
- ABCD4 (ATP binding cassette subfamily D member 4)
- ACTRT1 (actin related protein T1)
- ANHX (anomalous homeobox)
- AOC2 (amine oxidase copper containing 2)
- ASIC3 (acid sensing ion channel subunit 3)
- ATAD3B (ATPase family AAA domain containing 3B)
- BEND3 (BEN domain containing 3)
- C13orf42 (chromosome 13 open reading frame 42)
- C19orf84 (chromosome 19 open reading frame 84)
- C19orf85 (chromosome 19 open reading frame 85)
- C4orf51 (chromosome 4 open reading frame 51)
- C6orf163 (chromosome 6 open reading frame 163)
- CATSPERT (catsper channel auxiliary subunit tau)
- CHEK2 (checkpoint kinase 2)
- CLEC9A (C-type lectin domain containing 9A)
- DCAF4L2 (DDB1 and CUL4 associated factor 4 like 2)
- DDX4 (DEAD-box helicase 4)
- DDX43 (DEAD-box helicase 43)
- DEFB123 (defensin beta 123)
- DEFB128 (defensin beta 128)
- DEFB130B (defensin beta 130B)
- DND1 (DND microRNA-mediated repression inhibitor 1)
- DPPA5 (developmental pluripotency associated 5)
- ERVW-1 (endogenous retrovirus group W member 1, envelope)
- EZHIP (EZH inhibitory protein)
- GDPD4 (glycerophosphodiester phosphodiesterase domain containing 4)
- GIP (gastric inhibitory polypeptide)
- GLMN (glomulin)
- GTSF1 (gametocyte specific factor 1)
- HDGFL1 (HDGF like 1)
- HJURP (Holliday junction recognition protein)
- HYAL4 (hyaluronidase 4)
- KHDC3L (KH domain containing 3 like, subcortical maternal complex member)
- L1TD1 (LINE1 type transposase domain containing 1)
- M6PR (mannose-6-phosphate receptor, cation dependent)
- MAGEB3 (MAGE family member B3)
- MAGOHB (mago homolog B, exon junction complex subunit)
- MIER2 (MIER family member 2)
- MIIP (migration and invasion inhibitory protein)
- MS4A13 (membrane spanning 4-domains A13)
- MSTO1 (misato mitochondrial distribution and morphology regulator 1)
- NANOG (Nanog homeobox)
- NANOS3 (nanos C2HC-type zinc finger 3)
- NASP (nuclear autoantigenic sperm protein)
- NOP2 (NOP2 nucleolar protein)
- NPIPB11 (nuclear pore complex interacting protein family member B11)
- NPIPB12 (nuclear pore complex interacting protein family member B12)
- NR6A1 (nuclear receptor subfamily 6 group A member 1)
- OR51I1 (olfactory receptor family 51 subfamily I member 1)
- OR6C2 (olfactory receptor family 6 subfamily C member 2)
- OR7E24 (olfactory receptor family 7 subfamily E member 24)
- PHC1 (polyhomeotic homolog 1)
- PIF1 (PIF1 5'-to-3' DNA helicase)
- POU5F1 (POU class 5 homeobox 1)
- POU5F1B (POU class 5 homeobox 1B)
- PPM1N (protein phosphatase, Mg2+/Mn2+ dependent 1N (putative))
- PPP4R3C (protein phosphatase 4 regulatory subunit 3C)
- PRR22 (proline rich 22)
- RAD54L (RAD54 like)
- RBMXL2 (RBMX like 2)
- RBMXL3 (RBMX like 3)
- RNF17 (ring finger protein 17)
- RPL10L (ribosomal protein L10 like)
- RPP30 (ribonuclease P/MRP subunit p30)
- SALL4 (spalt like transcription factor 4)
- SLIRP (SRA stem-loop interacting RNA binding protein)
- SOCS4 (suppressor of cytokine signaling 4)
- SOWAHD (sosondowah ankyrin repeat domain family member D)
- SPATA22 (spermatogenesis associated 22)
- SPEM2 (SPEM family member 2)
- SPMIP9 (sperm microtubule inner protein 9)
- SPSB2 (splA/ryanodine receptor domain and SOCS box containing 2)
- TBPL2 (TATA-box binding protein like 2)
- TCF15 (transcription factor 15)
- TPTE (transmembrane phosphatase with tensin homology)
- TRIM71 (tripartite motif containing 71)
- TRIML2 (tripartite motif family like 2)
- TRMT1 (tRNA methyltransferase 1)
- TSPY1 (testis specific protein Y-linked 1)
- TSPY10 (testis specific protein Y-linked 10)
- TSPY3 (testis specific protein Y-linked 3)
- TSPY4 (testis specific protein Y-linked 4)
- TSPY8 (testis specific protein Y-linked 8)
- USP6 (ubiquitin specific peptidase 6)
- UTF1 (undifferentiated embryonic cell transcription factor 1)
- VENTX (VENT homeobox)
- WDHD1 (WD repeat and HMG-box DNA binding protein 1)
- WDR55 (WD repeat domain 55)
- WDR62 (WD repeat domain 62)
- ZAN (zonadhesin)
- ZFP42 (ZFP42 zinc finger protein)
- ZNF296 (zinc finger protein 296)
- ZNF335 (zinc finger protein 335)
- ZNF492 (zinc finger protein 492)
- ZNF534 (zinc finger protein 534)
- ZNF625 (zinc finger protein 625)
- ZNF676 (zinc finger protein 676)
- ZNF682 (zinc finger protein 682)
- ZNF705D (zinc finger protein 705D)
- ZNF716 (zinc finger protein 716)

Set: LINC02152
